CTD Gene-Chemical Interactions
Organism: Homo sapiens
Source: Harmonizome
Chemical-gene interactions curated from literature

## 1',3'-dihydro-1'-ethanol-3',3'-dimethyl-8-methoxy-6-nitro-spiro(2H-1-benzopyran-2,2'-(2H)-indole)
Genes: IL6, TNF

## gamma-resorcylic acid
Genes: MPO

## N'-(2-chloroethyl)-N-(2-(methylsulfonyl)ethyl)-N'-nitrosourea
Genes: MGMT

## 2-(((3,5-dichlorophenyl)carbamoyl)oxy)-2-methyl-3-butenoic acid
Genes: AR, ESR1, ESR2

## 5,6-dihydroxy-2-indolylcarboxylic acid
Genes: DCT, OCA2

## beta-tricalcium phosphate
Genes: AKT1, IL1B, TNF

## N-(2-methyl-3-(4-(4-(4-(trifluoromethoxy)benzyloxy)piperidin-1-yl)-1,3,5-triazin-2-ylamino)phenyl)acetamide
Genes: SCN3A, SCN4A, SCN9A

## Phosphodiesterase Inhibitors
An EC 3.1.* (ester hydrolase) inhibitor that interferes with the action of a phosphoric diester hydrolase (EC 3.1.4.*). (Chemical Entities of Biological Interest Ontology, CHEBI_50218)
Genes: CFTR, IL12A, IL12B

## Iopanoic Acid
Genes: UCP1

## 2-tert-butyl-4-methylphenol
Genes: CASP3

## cyanuric acid
The enol tautomer of isocyanuric acid. (Chemical Entities of Biological Interest Ontology, CHEBI_38028)
Genes: ALB, CLU, HAVCR1, SPP1

## 6,7-dimethyl-2-(2E)-3-(1-methyl-2-phenyl-1H-pyrrolo(2,3-b)pyridin-3-yl-prop-2-enoyl)-1,2,3,4-tetrahydroisoquinoline hydrochloride
Genes: FSHB, SMAD3, TGFB1, TRPM7

## 2-Methyl-4-chlorophenoxyacetic Acid
Genes: CLCNKA, CLCNKB, SLC1A2, TNF

## 4-(4-(4-fluorophenoxy)benzenesulfonylamino)tetrahydropyran-4-carboxylic acid hydroxyamide
Genes: MMP13, MMP2, MMP9

## 2,6-dimethyl-1,4-benzoquinone
Genes: DCXR

## N-tert-butyl-alpha-(4-nitrophenyl)nitrone
Genes: FTH1

## HIV Envelope Protein gp120
Genes: MMP9

## glutaryl-coenzyme A
Genes: ACOT4, ACOT8

## 10,11-dihydro-10,11-dihydroxy-5H-dibenzazepine-5-carboxamide
Genes: EPHX1

## potassium periodate
Genes: CA1, CA2, CA4, CA5A, CA9

## butyl-methoxydibenzoylmethane
Genes: AR, ESR1

## dehydroeburicoic acid
A bile acid that has formula C31H48O3. (Chemical Entities of Biological Interest Ontology, CHEBI_80817)
Genes: MAP1LC3B, SPTAN1

## 5-(5,6-dimethoxy-1H-benzimidazol-1-yl)-3-((2-(trifluoromethyl)benzyl)oxy)thiophene-2-carboxamide
Genes: CDK1, PLK1

## 13-cis-retinal
A retinal in which the double bond alpha- to the aldehyde group has cis configuration, whilst the remaining acyclic double bonds have trans configuration. (Chemical Entities of Biological Interest Ontology, CHEBI_45487)
Genes: CYP3A4, NR1I2, RXRA

## N-ethyl-3-fluoro-3-(3-fluoro-4-(pyrrolidinylmethyl)phenyl)cyclobutanecarboxamide
Genes: HRH3

## Glucose-6-Phosphate
Genes: G6PC2

## 17-alpha-Hydroxypregnenolone
A hydroxypregnenolone carrying an alpha-hydroxy group at position 17. (Chemical Entities of Biological Interest Ontology, CHEBI_28750)
Genes: CYP17A1

## 6-amino-N-cyclohexyl-N,3-dimethylthiazolo(3,2-a)benzimidazole-2-carboxamide
Genes: GRM1

## 2-(2-furanyl)-7-(2-(4-(4-(2-methoxyethoxy)phenyl)-1-piperazinyl)ethyl)-7H-pyrazolo(4,3-e)(1,2,4)triazolo(1,5-c)pyrimidine-5-amine
Genes: ADORA2A

## 1-(2-fluorophenyl)-3-(2-(morpholin-2-yl)ethyl)-1,3-dihydro-2,1,3-benzothiadiazole 2,2-dioxide
Genes: SLC6A2

